Organism: Homo sapiens
Source: Harmonizome dataset GeneRIF Biological Term Annotations
Set type: biological term
Association: gene-biological term associations from literature-supported statements describing functions of genes
Measurement: association by literature curation

Genes (148):
GH1, NF2, ADAMTS13, CLPTM1L, CYP26C1, TSHR, CRYGS, MIR10B, RELN, FOXL2, KITLG, RBL1, FLNA, FOXI1, ACE, GSTA1, DTNBP1, BAK1, ARFGEF2, FLCN, HTR4, CHEK2, GJB6, SERPINE1, BGLAP,
PTPRN2, GATA3, PALB2, NR4A2, TTR, RNASE3, COL2A1, CHN1, GATA4, OPA1, SOD1, MSH2, ITGA8, ARMC5, HFE, NLRP3, BDNF, NR5A1, PPP3CB, KCNJ5, FGFR1, TCF12, SERPINF1, OXTR, MAOA,
GJB2, RB1, CYP21A2, TP53, ADGRG1, MEFV, SOS1, MT-ND3, PDE11A, TERT, SOX2, ENG, TFE3, PINK1, PNN, EME1, HNF1B, DISC1, TMPRSS3, CTNNB1, IL6, HOXB1, MIR31, RSPO1, DMRT1,
MUC16, HOXA1, VHL, ABCA4, PTEN, FGFR3, MTHFR, BRCA2, NR3C1, RET, TPH2, CDH1, VEGFA, ATM, FOXE3, INSL3, PRKN, CYP19A1, SLC6A4, RAF1, ZEB2, TLR10, ZFHX4, DFNA24, BRCA1,
HCCS, MUS81, BRAF, SDHB, NDP, CSF1R, RP1L1, PRKACA, KIT, HMBS, GLI3, CHD7, HIF1A, DRD2, LHCGR, WT1, MYO1C, SLC25A19, GRIN2B, CFH, CST3, PABPN1, SOX10, MEN1, HSF4,
CFHR1, CYP26A1, GRN, COL9A3, CFTR, DOK7, HOXA2, MIR21, SLC26A4, EDNRA, FGF2, ARMS2, SERPINB3, SLC6A3, SGCE, ADAR, KCNJ10, WFS1, FBN1, TMEM127, HLA-DRB1, MYO1F, AR

Gene set: bilateral
